Organism: Caenorhabditis elegans
Source: WormBase phenotype annotations

Genes whose perturbation gives this phenotype (1):
- gtl-2 (LSDAT_euk domain-containing protein): (allele) WBPaper00036046

Phenotype: magnesium hypersensitivity
Animals exhibit an exaggerated response to magnesium compared to control animals exposed to similar concentrations.
Identifier: WBPhenotype:0002054
Parent terms: is a metal response variant; is a chemical hypersensitive
